# tRNA wobble guanine modification

Organism: Canis lupus familiaris
Source: Gene Ontology annotations
Aspect: biological process
Evidence codes: IBA biological aspect of ancestor; IEA electronic annotation

The process in which a guanine at position 34 of a tRNA is post-transcriptionally modified. The wobble nucleoside of the tRNA sequence  (position 34) corresponds to the first position of the anticodon.

Genes annotated directly (3):
- QTRT1 (queuine tRNA-ribosyltransferase catalytic subunit 1): involved in, IEA
- QTGAL (queuosine-tRNA galactosyltransferase): involved in, IBA
- QTRT2 (queuine tRNA-ribosyltransferase accessory subunit 2): involved in, IEA

Further genes annotated to more specific terms (1):
- SLC35F2 (solute carrier family 35 member F2)

Identifier: GO:0002099
Parent terms: is a tRNA wobble base modification
Child terms with annotated genes: tRNA queuosine(34) biosynthetic process (1)
